# MP:0004000 impaired passive avoidance behavior

Organism: Mus musculus
Source: Enrichr library MGI Mammalian Phenotype 2017
Set type: genes associated with a phenotype

Genes (20):
- Adra1b (adrenergic receptor, alpha 1b)
- App (amyloid beta precursor protein)
- Arsg (arylsulfatase G)
- Arx (aristaless related homeobox)
- Bace1 (beta-site APP cleaving enzyme 1)
- Chrnb2 (cholinergic receptor nicotinic beta 2 subunit)
- Disc1 (disrupted in schizophrenia 1)
- Esr1 (estrogen receptor 1 (alpha))
- Fmr1 (fragile X messenger ribonucleoprotein 1)
- Gabbr1 (gamma-aminobutyric acid type B receptor subunit 1)
- Gabbr2 (gamma-aminobutyric acid type B receptor subunit 2)
- Gabra1 (gamma-aminobutyric acid type A receptor subunit alpha 1)
- Grin1 (glutamate receptor, ionotropic, NMDA1 (zeta 1))
- Htr2c (5-hydroxytryptamine (serotonin) receptor 2C)
- Nr4a2 (nuclear receptor subfamily 4, group A, member 2)
- Otc (ornithine transcarbamylase)
- Ryr3 (ryanodine receptor 3)
- Sp4 (trans-acting transcription factor 4)
- Tacr3 (tachykinin receptor 3)
- Tnc (tenascin C)
